GO term: pyridine-containing compound metabolic process
Species: Bos taurus
Database: Gene Ontology annotations
Description: The chemical reactions and pathways involving a pyridine-containing compound, i.e. any compound that contains pyridine or a formal derivative thereof.
Identifier: GO:0072524
Synonyms: pyridine and derivative metabolic process; pyridine-containing compound metabolism
Parent terms: is a metabolic process
Child terms with annotated genes: vitamin B6 metabolic process (4); nicotinamide nucleotide metabolic process (81); quinolinate metabolic process (5); pyridine-containing compound biosynthetic process (19); pyridine-containing compound catabolic process (37)
Aspect: biological process
Evidence codes: IEA electronic annotation

Genes annotated directly (2):
- NMRK1 (nicotinamide riboside kinase 1): involved in, IEA
- NMRK2 (nicotinamide riboside kinase 2): involved in, IEA

Further genes annotated to more specific terms (86):
- ACO1 (aconitase 1)
- ADPGK (ADP dependent glucokinase)
- AFMID (arylformamidase)
- ALDOA (aldolase, fructose-bisphosphate A)
- ALDOB (aldolase, fructose-bisphosphate B)
- ALDOC (aldolase, fructose-bisphosphate C)
- ASPDH (aspartate dehydrogenase domain containing)
- BPGM (bisphosphoglycerate mutase)
- E1B959
- ENO1 (enolase 1)
- ENO2 (enolase 2)
- ENO3 (enolase 3)
- ENO4 (enolase 4)
- FMO2 (flavin containing dimethylaniline monoxygenase 2)
- G5E6K1
- G6PD (glucose-6-phosphate dehydrogenase)
- GAPDH (glyceraldehyde-3-phosphate dehydrogenase)
- GAPDHS (glyceraldehyde-3-phosphate dehydrogenase, spermatogenic)
- GCK (glucokinase)
- GOT1 (glutamic-oxaloacetic transaminase 1)
- GPD2 (glycerol-3-phosphate dehydrogenase 2)
- GPI (glucose-6-phosphate isomerase)
- HAAO (3-hydroxyanthranilate 3,4-dioxygenase)
- HK1 (hexokinase 1)
- HK2 (hexokinase 2)
- HK3 (hexokinase 3)
- HKDC1 (hexokinase domain containing 1)
- IDH1 (isocitrate dehydrogenase (NADP(+)) 1)
- IDH2 (isocitrate dehydrogenase (NADP(+)) 2)
- IDO1 (indoleamine 2,3-dioxygenase 1)
- IDO2 (indoleamine 2,3-dioxygenase 2)
- KMO (kynurenine 3-monooxygenase)
- KYNU (kynureninase)
- LOC112447087 (bisphosphoglycerate mutase)
- LOC790312 (purine nucleoside phosphorylase)
- MDH1 (malate dehydrogenase 1)
- MDH1B (malate dehydrogenase 1B)
- MDH2 (malate dehydrogenase 2)
- ME1 (malic enzyme 1)
- NADK (NAD kinase)
- NADK2 (NAD kinase 2, mitochondrial)
- NADSYN1 (NAD synthetase 1)
- NAMPT (nicotinamide phosphoribosyltransferase)
- NAPRT (nicotinate phosphoribosyltransferase)
- NAXD (NAD(P)HX dehydratase)
- NAXE (NAD(P)HX epimerase)
- NMNAT1 (nicotinamide nucleotide adenylyltransferase 1)
- NMNAT2 (nicotinamide nucleotide adenylyltransferase 2)
- NNT (nicotinamide nucleotide transhydrogenase)
- NOCT (nocturnin)
- NUDT12 (nudix hydrolase 12)
- NUDT17 (nudix hydrolase 17)
- PARP14 (poly(ADP-ribose) polymerase family member 14)
- PDXK (pyridoxal kinase)
- PDXP (pyridoxal phosphatase)
- PFKFB2 (6-phosphofructo-2-kinase/fructose-2,6-biphosphatase 2)
- PFKL (phosphofructokinase, liver type)
- PFKM (phosphofructokinase, muscle)
- PFKP (phosphofructokinase, platelet)
- PGAM1 (phosphoglycerate mutase 1)
- PGAM2 (phosphoglycerate mutase 2)
- PGD (phosphogluconate dehydrogenase)
- PGK1 (phosphoglycerate kinase 1)
- PGK2 (phosphoglycerate kinase 2)
- PGLS (6-phosphogluconolactonase)
- PKLR (pyruvate kinase L/R)
- PKM (pyruvate kinase M1/2)
- PLPBP (pyridoxal phosphate binding protein)
- PNP (purine nucleoside phosphorylase)
- PNPO (pyridoxamine 5'-phosphate oxidase)
- QPRT (quinolinate phosphoribosyltransferase)
- RBKS (ribokinase)
- RPE (ribulose-5-phosphate-3-epimerase)
- RPIA (ribose 5-phosphate isomerase A)
- SARM1 (sterile alpha and TIR motif containing 1)
- SHPK (sedoheptulokinase)
- SLC25A11 (solute carrier family 25 member 11)
- SLC25A12 (solute carrier family 25 member 12)
- SLC25A13 (solute carrier family 25 member 13)
- SLC25A22 (solute carrier family 25 member 22)
- SPSB1 (splA/ryanodine receptor domain and SOCS box containing 1)
- TALDO1 (transaldolase 1)
- TKT (transketolase)
- TPI1 (triosephosphate isomerase 1)
- UCP2 (uncoupling protein 2)
- VCP (valosin containing protein)
